Hepatic Stupor
Homo sapiens, Harmonizome dataset DisGeNET Gene-Disease Associations

Link: https://www.disgenet.org/browser/0/1/0/C0751198
Set type: disease
Association: gene-disease associations curated from genetic association studies
Measurement: genetic association by data aggregation from genome-wide association and other genetic association studies

Genes (13):
GABRA1, GABRB1, GABRG2, GC, GLUL, LTA, MAOA, MAOB, NOS1, OPRM1, PRKDC, TNF, TSPO
